Organism: Homo sapiens
Source: GenCC gene-disease validity submissions

Genes (2):
- PAX7 (paired box 7): moderate (autosomal recessive, ClinGen) PMID:11030621 PMID:24065826
- RYR1 (ryanodine receptor 1): supportive (autosomal recessive, Orphanet) PMID:24951453

Disease: congenital myopathy with myasthenic-like onset
Identifier: MONDO:0018528
